GO term: chordate pharynx development
Species: Bos taurus
Database: Gene Ontology annotations
Description: The process whose specific outcome is the progression of cordate pharynx over time, from its formation to the mature structure.
Identifier: GO:0160093
Parent terms: is a pharynx development
Aspect: biological process
Evidence codes: IEA electronic annotation

Genes annotated directly (3):
- CHRD (chordin): involved in, IEA
- EDNRB (endothelin receptor type B): involved in, IEA
- FOXE1 (forkhead box E1): involved in, IEA
